# B-cells GL7 positive Alum

Organism: Mus musculus
Source: Enrichr library Mouse Gene Atlas
Set type: genes expressed above or below average in a tissue or tissue sample
Resource: http://biogps.org/downloads/

Genes (142):
- Lrrc75aos2 (leucine rich repeat containing 75A, opposite strand 2)
- Elmo1 (engulfment and cell motility 1)
- Or10ad1c (olfactory receptor family 10 subfamily AD member 1C)
- Supt6 (SPT6, histone chaperone and transcription elongation factor)
- LOC100503797
- Mto1 (mitochondrial tRNA translation optimization 1)
- Cenpa (centromere protein A)
- Hdac11 (histone deacetylase 11)
- Psma1 (proteasome subunit alpha 1)
- Ahctf1 (AT hook containing transcription factor 1)
- Nudt15 (nudix hydrolase 15)
- Edaradd (EDAR associated via death domain)
- E130215H24Rik (RIKEN cDNA E130215H24 gene)
- 4833411I10Rik (RIKEN cDNA 4833411I10 gene)
- Sp110 (Sp110 nuclear body protein)
- Cox8a (cytochrome c oxidase subunit 8A)
- Jmjd1c (jumonji domain containing 1C)
- Khnyn (KH and NYN domain containing)
- Cox5b (cytochrome c oxidase subunit 5B)
- Abl1 (Abl proto-oncogene 1, non-receptor tyrosine kinase)
- Klhl24 (kelch-like 24)
- A130033P14
- 4930519G04Rik (RIKEN cDNA 4930519G04 gene)
- Dis3l2 (DIS3 like 3'-5' exoribonuclease 2)
- Mpc2 (mitochondrial pyruvate carrier 2)
- Zfp69 (zinc finger protein 69)
- Bop1 (block of proliferation 1)
- Cnbd2 (cyclic nucleotide binding domain containing 2)
- Slc25a19 (solute carrier family 25 (mitochondrial thiamine pyrophosphate carrier), member 19)
- Snrnp48 (small nuclear ribonucleoprotein 48 (U11/U12))
- Tmem168 (transmembrane protein 168)
- Tfeb (transcription factor EB)
- Fcrla (Fc receptor-like A)
- 4933406B17Rik (RIKEN cDNA 4933406B17 gene)
- Ranbp2 (RAN binding protein 2)
- Map1lc3b (microtubule-associated protein 1 light chain 3 beta)
- Fbxw13 (F-box and WD-40 domain protein 13)
- Il16 (interleukin 16)
- Plekha2 (pleckstrin homology domain containing A2)
- Yju2 (YJU2 splicing factor)
- Tsc22d3 (TSC22 domain family, member 3)
- Tmub1 (transmembrane and ubiquitin-like domain containing 1)
- B930096F20RIK
- Cklf (chemokine-like factor)
- 8430432A02Rik (RIKEN cDNA 8430432A02 gene)
- AU014973 (expressed sequence AU014973)
- Pfkl (phosphofructokinase, liver, B-type)
- Tm9sf1 (transmembrane 9 superfamily member 1)
- Pcgf3 (polycomb group ring finger 3)
- Unc119b (unc-119 lipid binding chaperone B)
- Gm11696 (predicted gene 11696)
- Lats2 (large tumor suppressor 2)
- Ebf1 (early B cell factor 1)
- 9530068E07Rik (RIKEN cDNA 9530068E07 gene)
- Slc35a2 (solute carrier family 35 (UDP-galactose transporter), member A2)
- Tcl1b4 (T cell leukemia/lymphoma 1B, 4)
- St3gal6 (ST3 beta-galactoside alpha-2,3-sialyltransferase 6)
- B230307C23Rik (RIKEN cDNA B230307C23 gene)
- A030005L19Rik (RIKEN cDNA A030005L19 gene)
- 2210411G17Rik (RIKEN cDNA 2210411G17 gene)
- Emid1 (EMI domain containing 1)
- C78148 (expressed sequence C78148)
- Skic8 (SKI8 subunit of superkiller complex)
- Ccnc (cyclin C)
- Iffo1 (intermediate filament family orphan 1)
- 4933416E03Rik (RIKEN cDNA 4933416E03 gene)
- Gtf2e1 (general transcription factor II E, polypeptide 1 (alpha subunit))
- Phxr2 (per-hexamer repeat gene 2)
- C78344 (expressed sequence C78344)
- Mynn (myoneurin)
- Il5ra (interleukin 5 receptor, alpha)
- Flcn (folliculin)
- Trmt6 (tRNA methyltransferase 6)
- Heatr6 (HEAT repeat containing 6)
- D6Ertd160e (DNA segment, Chr 6, ERATO Doi 160, expressed)
- 1700003H04Rik (RIKEN cDNA 1700003H04 gene)
- D2Ertd63e (DNA segment, Chr 2, ERATO Doi 63, expressed)
- Gid4 (GID complex subunit 4, VID24 homolog)
- Gm6600 (predicted gene 6600)
- Itprip (inositol 1,4,5-triphosphate receptor interacting protein)
- E030042O20Rik (RIKEN cDNA E030042O20 gene)
- Zfp407 (zinc finger protein 407)
- 6030460B20Rik (RIKEN cDNA 6030460B20 gene)
- 9530078B04Rik (RIKEN cDNA 9530078B04 gene)
- Vps18 (VPS18 CORVET/HOPS core subunit)
- Rnf157 (ring finger protein 157)
- Copg2os2 (coatomer protein complex, subunit gamma 2, opposite strand 2)
- Ppm1a (protein phosphatase 1A, magnesium dependent, alpha isoform)
- Notch4 (notch 4)
- Ddx50 (DExD box helicase 50)
- Trp53inp2 (transformation related protein 53 inducible nuclear protein 2)
- Zbtb44 (zinc finger and BTB domain containing 44)
- E330020D12Rik (Riken cDNA E330020D12 gene)
- Defb3 (defensin beta 3)
- Susd3 (sushi domain containing 3)
- Sys1 (SYS1 Golgi-localized integral membrane protein homolog (S. cerevisiae))
- Farsb (phenylalanyl-tRNA synthetase, beta subunit)
- Sik1 (salt inducible kinase 1)
- Babam2 (BRISC and BRCA1 A complex member 2)
- Uqcrq (ubiquinol-cytochrome c reductase, complex III subunit VII)
- Eif4h (eukaryotic translation initiation factor 4H)
- Mapk6 (mitogen-activated protein kinase 6)
- Puf60 (poly-U binding splicing factor 60)
- LTO1 (ABCE maturation factor)
- Ddx18 (DEAD box helicase 18)
- Pcdhb1 (protocadherin beta 1)
- 6530403G13Rik (RIKEN cDNA 6530403G13 gene)
- Myg1 (melanocyte proliferating gene 1)
- Ptp4a3 (protein tyrosine phosphatase 4a3)
- Eif2ak3 (eukaryotic translation initiation factor 2 alpha kinase 3)
- Klhl28 (kelch-like 28)
- Carns1 (carnosine synthase 1)
- Mipep (mitochondrial intermediate peptidase)
- Acly (ATP citrate lyase)
- 2410021H03Rik (RIKEN cDNA 2410021H03 gene)
- Aicda (activation-induced cytidine deaminase)
- Zc3h6 (zinc finger CCCH type containing 6)
- Whrn (whirlin)
- Srpk3 (serine/arginine-rich protein specific kinase 3)
- Wasl (WASP like actin nucleation promoting factor)
- Fbxw16 (F-box and WD-40 domain protein 16)
- Ablim1 (actin-binding LIM protein 1)
- Gpr107 (G protein-coupled receptor 107)
- Fzd10 (frizzled class receptor 10)
- 4833422C13Rik (RIKEN cDNA 4833422C13 gene)
- D13Ertd205e (DNA segment, Chr 13, ERATO Doi 205, expressed)
- Ms4a1 (membrane-spanning 4-domains, subfamily A, member 1)
- Neil1 (nei endonuclease VIII-like 1 (E. coli))
- Ier5 (immediate early response 5)
- Hip1r (huntingtin interacting protein 1 related)
- Ssu72 (Ssu72 RNA polymerase II CTD phosphatase homolog (yeast))
- C77534 (expressed sequence C77534)
- Eif3h (eukaryotic translation initiation factor 3, subunit H)
- Dcaf6 (DDB1 and CUL4 associated factor 6)
- Pdgfd (platelet-derived growth factor, D polypeptide)
- Nol7 (nucleolar protein 7)
- Niban3 (niban apoptosis regulator 3)
- A830039H05Rik (RIKEN cDNA A830039H05 gene)
- Farp1 (FERM, ARH/RhoGEF and pleckstrin domain protein 1)
- Nemf (nuclear export mediator factor)
- Npff (neuropeptide FF-amide peptide precursor)
- D830016K09Rik (RIKEN cDNA D830016K09 gene)
